# immunodeficiency 27B

Organism: Homo sapiens
Source: Rat Genome Database disease ontology annotations
Evidence codes: IAGP association of genotype and phenotype

A primary immunodeficiency disease characterized by residual cellular responses to IFNG in vitro and recurrent, moderately severe infections with environmental mycobacteria or bacillus Calmette-Guerin that has material basis in heterozygous mutation in the IFNGR1 gene on chromosome 6q23.3.

Genes annotated directly (1):
- IFNGR1 (interferon gamma receptor 1): IAGP from ClinVar; IAGP from OMIM; IAGP from ClinVar PMID:10192386; 1 more

Identifier: DOID:0111956
Synonyms: autosomal dominant mendelian susceptibility to mycobacterial diseases due to partial IFNgammaR1 deficiency; autosomal dominant mendelian susceptibility to mycobacterial diseases due to partial interferon gamma receptor 1 deficiency; autosomal dominant MSMD due to partial IFNgammaR1 deficiency; autosomal dominant MSMD due to partial interferon gamma receptor 1 deficiency; IFNGR1 deficiency, autosomal dominant; IMD27B
Parent terms: is a autosomal dominant disease; is a primary immunodeficiency disease
